Organism: Rattus norvegicus
Source: miEAA, GO Annotations indirect mature

microRNAs (2):
- rno-miR-24-3p
- rno-miR-290

microRNA set: phosphatidylinositol-3,4,5-trisphosphate binding (GO:0005547)
